Gene class: Hereditary nonpolyposis colorectal cancer
Species: Homo sapiens
Database: Human Protein Atlas

Genes (8):
MLH1 MLH3 PMS2 EPCAM MSH6 PMS1 TGFBR2 MSH2
